Relations of Homo sapiens PRMT7 in curated interaction databases, through Pathway Commons

PRMT7 interacts with ASS1 (IntAct) [PMID 28587924]; C1QTNF8 (BioGRID) [PMID 33961781]; COX8A (BioGRID) [PMID 34079125]; CTCFL (BioGRID) [PMID 17048991]; DIO3 (BioGRID) [PMID 17709427]; DNAJC13 (BioGRID) [PMID 26344197]; EIF2S1 (IntAct/BioGRID) [PMID 30699057, 32296183, 33961781]; EIF2S2 (IntAct/BioGRID) [PMID 26186194, 28514442, 30699057, 33961781]; EIF2S3 (BioGRID) [PMID 30699057]; EZR (IntAct/BioGRID) [PMID 29568061]; GANAB (IntAct/BioGRID) [PMID 26496610]; GBF1 (BioGRID) [PMID 31519766]; H2AC20 (BioGRID) [PMID 17048991]; H3-5 (IntAct/BioGRID) [PMID 23455924]; H3C1 (BioGRID) [PMID 22231400]; H3C10 (BioGRID) [PMID 22231400]; H3C11 (BioGRID) [PMID 22231400]; H3C12 (BioGRID) [PMID 22231400]; H3C2 (BioGRID) [PMID 22231400]; H3C3 (BioGRID) [PMID 22231400]; H3C4 (BioGRID) [PMID 22231400]; H3C6 (BioGRID) [PMID 22231400]; H3C7 (BioGRID) [PMID 22231400]; H3C8 (BioGRID) [PMID 22231400]; H4C1 (BioGRID) [PMID 17048991].
PRMT7 interacts with H4C11 (BioGRID) [PMID 17048991]; H4C12 (BioGRID) [PMID 17048991]; H4C13 (BioGRID) [PMID 17048991]; H4C14 (BioGRID) [PMID 17048991]; H4C15 (BioGRID) [PMID 17048991]; H4C16 (BioGRID) [PMID 17048991]; H4C2 (BioGRID) [PMID 17048991]; H4C3 (BioGRID) [PMID 17048991]; H4C4 (BioGRID) [PMID 17048991]; H4C5 (BioGRID) [PMID 17048991]; H4C6 (BioGRID) [PMID 17048991]; H4C8 (BioGRID) [PMID 17048991]; H4C9 (BioGRID) [PMID 17048991]; HNF4A (BIND) [PMID 14988562]; ICE1 (IntAct/BioGRID) [PMID 26496610]; INHBE (IntAct/BioGRID) [PMID 28514442]; IQCN (IntAct/BioGRID) [PMID 28514442]; MNDA (IntAct/BioGRID) [PMID 23455924]; NAA40 (BioGRID) [PMID 33916271]; NFKBID (IntAct/BioGRID) [PMID 32296183]; PIK3CG (IntAct/BioGRID) [PMID 20562859]; POT1 (IntAct/BioGRID) [PMID 21044950]; PRDM1 (BioGRID) [PMID 18992153]; REPS2 (IntAct/BioGRID) [PMID 26496610]; RPL10 (BioGRID) [PMID 33961781].
PRMT7 interacts with RPL23 (BioGRID) [PMID 30699057]; RPS3 (BioGRID) [PMID 30699057]; RPS7 (BioGRID) [PMID 30699057]; SMAD7 (BioGRID) [PMID 33961781]; SNRPB (BioGRID) [PMID 17709427]; SSR3 (IntAct/BioGRID) [PMID 26496610]; TAFA3 (IntAct/BioGRID) [PMID 28514442, 33961781]; THAP8 (IntAct/BioGRID) [PMID 26186194, 28514442, 33961781]; TP53 (BioGRID) [PMID 32807901]; TRIM67 (BioGRID) [PMID 36215168]; TRMT2A (IntAct/BioGRID) [PMID 28514442]; ZBTB24 (IntAct/BioGRID) [PMID 23455924]; ZNF438 (IntAct/BioGRID) [PMID 32296183].
PRMT7 is in a complex with BRD7 (CORUM) [PMID 21447565]; SMARCA2 (CORUM) [PMID 21447565]; SMARCA4 (CORUM) [PMID 21447565]; SUZ12 (CORUM) [PMID 21447565].